Organism: Homo sapiens
Source: Enrichr library Rare Diseases AutoRIF Gene Lists
Set type: genes associated with a disease
Resource: https://amp.pharm.mssm.edu/geneshot/

Genes (107):
ACE, ACR, AFP, AHR, ANG, APC, ARC, ASL, ATM, BAD, BAX, BCL2, BCR, BID, BRAF, BRCA1, BRCA2, CAD, CASP3, CCND1, CD274, CD34, CD4, CD44, CDH1,
CDKN1A, CDKN2A, CDX2, CEACAM5, CHIA, CIC, COIL, CRP, CTNNB1, CXCL12, CXCR4, DLD, DST, EGF, EGFR, ERAS, ERBB2, ERCC1, ERG, ESD, FAP, FBXW7, FOXP3, GAL, GAN,
GSTP1, HIF1A, HP, HRAS, IDE, IGF1R, IL10, IL6, ITCH, KIT, KRAS, KY, LARS1, MAK, MARCO, MBP, MCC, MGMT, MKI67, MLH1, MOS, MSH2, MSH6, MTHFR, MTOR,
MVD, MYC, NODAL, NRAS, OSCAR, PDCD1, PIK3CA, PMS2, POLE, POR, PROM1, PTEN, PTGS2, PTPRC, PTS, REN, RHO, SACS, SMAD4, SRC, SRI, TCF4, TGFB1, TLE5, TMPRSS2,
TNF, TP53, TTPA, TYMS, VEGFA, VIP, XRCC1

Set: Rectal neoplasm
